resistance to chemicals: decreased (21-deoxyconcanamycin A)
Saccharomyces cerevisiae S288C, Saccharomyces Genome Database phenotype annotations

Parent terms: is a resistance to chemicals: decreased

Genes whose perturbation gives this phenotype (36):
- BRO1 (Bro1p): null, homozygous diploid, systematic mutation set PMID:24360837
- DFG5 (putative mannan endo-1,6-alpha-mannosidase): null, homozygous diploid, systematic mutation set PMID:24360837
- DID2 (Did2p): null, homozygous diploid, systematic mutation set PMID:24360837
- INP53 (phosphatidylinositol-3-/phosphoinositide 5-phosphatase INP53): null, homozygous diploid, systematic mutation set PMID:24360837
- LAF1 (Laf1p): null, homozygous diploid, systematic mutation set PMID:24360837
- LAM1 (Lam1p): null, homozygous diploid, systematic mutation set PMID:24360837
- MRF1 (Mrf1p): null, heterozygous diploid, systematic mutation set PMID:24360837
- OPI8 (Dubious open reading frame; unlikely to encode a functional protein, based on available experimental and comparative sequence data; partially overlaps verified gene DID2/YKR035W-A): null, homozygous diploid, systematic mutation set PMID:24360837
- SET6 (Set6p): null, heterozygous diploid, systematic mutation set PMID:24360837
- SIP3 (Sip3p): null, homozygous diploid, systematic mutation set PMID:24360837
- SMF1 (divalent metal ion transporter SMF1): null, homozygous diploid, systematic mutation set PMID:24360837
- SNF7 (ESCRT-III subunit protein SNF7): null, heterozygous diploid, systematic mutation set PMID:24360837
- SNF8 (ESCRT-II subunit protein SNF8): null, homozygous diploid, systematic mutation set PMID:24360837
- STP22 (ubiquitin-binding ESCRT-I subunit protein STP22): null, homozygous diploid, systematic mutation set PMID:24360837
- SWA2 (auxilin-like protein SWA2): null, homozygous diploid, systematic mutation set PMID:24360837
- THS1 (threonine--tRNA ligase THS1): null, heterozygous diploid, systematic mutation set PMID:24360837
- VAM10 (Vam10p): null, homozygous diploid, systematic mutation set PMID:24360837
- VMA11 (H(+)-transporting V0 sector ATPase subunit c'): null, heterozygous diploid, systematic mutation set PMID:24360837
- VMA16 (H(+)-transporting V0 sector ATPase subunit c''): null, heterozygous diploid, systematic mutation set PMID:24360837
- VMA3 (H(+)-transporting V0 sector ATPase subunit c): null, heterozygous diploid, systematic mutation set PMID:24360837
- VMA4 (H(+)-transporting V1 sector ATPase subunit E): null, heterozygous diploid, systematic mutation set PMID:24360837
- VMA7 (H(+)-transporting V1 sector ATPase subunit F): null, heterozygous diploid, systematic mutation set PMID:24360837
- VPS17 (retromer subunit VPS17): null, homozygous diploid, systematic mutation set PMID:24360837
- VPS21 (Rab family GTPase VPS21): null, homozygous diploid, systematic mutation set PMID:24360837
- VPS24 (ESCRT-III subunit protein VPS24): null, homozygous diploid, systematic mutation set PMID:24360837
- VPS27 (ESCRT-0 subunit protein VPS27): null, homozygous diploid, systematic mutation set PMID:24360837
- VPS28 (ESCRT-I subunit protein VPS28): null, homozygous diploid, systematic mutation set PMID:24360837
- VPS3 (CORVET complex subunit VPS3): null, homozygous diploid, systematic mutation set PMID:24360837
- VPS36 (ESCRT-II subunit protein VPS36): null, homozygous diploid, systematic mutation set PMID:24360837
- VPS5 (sorting nexin 1): null, homozygous diploid, systematic mutation set PMID:24360837
- VPS60 (Vps60p): null, homozygous diploid, systematic mutation set PMID:24360837
- VPS8 (CORVET complex membrane-binding subunit VPS8): null, homozygous diploid, systematic mutation set PMID:24360837
- YAR047C: null, heterozygous diploid, systematic mutation set PMID:24360837
- YCL007C: null, heterozygous diploid, systematic mutation set PMID:24360837
- YPR170C: null, heterozygous diploid, systematic mutation set PMID:24360837; null, homozygous diploid, systematic mutation set PMID:24360837
- YSP2 (Ysp2p): null, homozygous diploid, systematic mutation set PMID:24360837
